Organism: Arabidopsis thaliana
Source: Gene Ontology annotations
Aspect: biological process
Evidence codes: IBA biological aspect of ancestor; IMP mutant phenotype

Genes annotated directly (2):
- AT3G07700 (Protein kinase superfamily protein): involved in, IMP PMID:24117441; IBA
- ATH13 (ABC2 homolog 13): involved in, IMP PMID:24117441; IBA

Further genes annotated to more specific terms (1):
LOL1

GO term: regulation of response to reactive oxygen species
Any process that modulates the frequency, rate or extent of response to reactive oxygen species.
Identifier: GO:1901031
Synonyms: regulation of response to active oxygen species; regulation of response to AOS; regulation of response to reactive oxidative species; regulation of response to reactive oxygen intermediate; regulation of response to ROI; regulation of response to ROS
Parent terms: is a regulation of response to oxidative stress
Regulates: regulates response to reactive oxygen species
Child terms with annotated genes: regulation of removal of superoxide radicals (1)
